# GTF3A (general transcription factor IIIA)

Organism: Homo sapiens
Source: ChEA3 tissue library, lung
Content: genes co-expressed with the factor in samples of this tissue

Co-expressed genes (300):
RNF113A, PSMA1, PYURF, PSMB1, NXT1, THYN1, TMEM216, NOSIP, NCBP2AS2, POLR1H, MRPL15, RPL36AL, TAF9, PSMA7, ATRAID, METTL5, METTL23, MRPL34, COMMD8, PEX3, MRPL50, MRPL36, LSM10, MRPL22, PSMA2,
CLIC1, PSMB3, COXFA4, MRPL54, PSMD13, HIKESHI, LSM6, CDK2AP2, HSPE1-MOB4, SNRPC, BUD31, GEMIN7, NDUFB6, ABRACL, POLR2G, DGCR6L, PSMB9, MRPL13, MRPL58, TBCC, VTA1, WDR83OS, GRPEL1, EIF6, C19orf53,
TMEM126A, NGDN, CHMP2A, MRPS24, C11orf98, PLGRKT, CCDC167, SDHD, ZNF706, NDUFB9, UQCR11, LCMT1, ASF1A, COPE, ATP5PO, PSMC1P1, DPY30, NAA20, MRPL55, SNRPD2, TFPT, POLR2K, EIF3M, CAPZA2, PDCL3,
NDUFA13, COA3, SKP1, SURF2, PBDC1, HIGD2A, EXOSC8, NDUFB7, SELENOH, UCHL3, EEF1E1, FDX2, OCIAD2, NEDD8, NUBP1, NDUFB8, PSMD10, CNBP, DGUOK, PSPHP1, RPP40, ABT1, TGDS, ANAPC10, UQCC4,
RPP21, TP53RK, NDUFB10, NDUFB3, MICOS13, COMMD3, SDHAF3, SFT2D1, ZNRD2, MED10, NUDCD2, SEPTIN7, ISCA2, TRAPPC4, SRP14, FAM32A, SHLD1, SDHB, PFDN1, AL022067.1, DAD1, UQCRFS1P1, MRPL57, NDUFC1, CLPP,
SGF29, TBCB, STYXL1, RP11-208G20.2, PSME2, UQCRQ, PDCD6, SLC67A1-AS, MRPS18C, PPIAP21, SLC25A5, PSMC2, MRPL18, RP11-345J4.5, UXT, HUS1, ARL4A, ZSCAN16, CIAO2A, SF3B5, MRPS7, NDUFA1, NR2C2AP, SBDSP1, LAMTOR5,
EXOSC1, MRPL21, POLR1F, TIMM23, TOMM6, PSMA5, MYDGF, CNOT7, ELOF1, ALG5, NUDT1, PSMB6, ATG3, AK6, FAM174C, MTERF3, COMMD5, BID, NDUFS3, TMEM208, TMEM230, NOP16, POP4, MRPL27, HAUS7,
NDUFA11, MDH1, STEAP1B, TRIAP1, ANAPC11, FAU, MTCH2, TMEM147, EXOSC4, ELAC1, C18ORF21, NDUFAB1, CCDC28A, RP11-270C12.3, ZFAND2A, LSM2, CFAP20, RBM18, RPA3, CCDC12, RP11-646D13.1, LL22NC03-80A10.6, PTS, BANF1, UQCRFS1,
QDPR, ATP5MC1, BRMS1, TTC1, RPL7P32, RPL7P6, ANAPC13, BUD23, AIMP2, SIVA1, PDE6D, HINT2, SBDS, MRPS9, EXOSC5, STAG3L4, CLP1, XPA, MRPL32, PDZD11, FBXO4, PARK7, HAUS1, RP11-572P18.1, TEX30,
MRPL39, SPCS2, MRM2, RPL26L1, SAAL1, BTF3L4P2, EIF3FP3, SCAND1, TRMT112, ARPC2, TRAPPC2B, LSM5, UQCC3, COMMD9, SDCBP, NDUFA12, TSSC4, ACP1, PRELID1, LAMTOR2, PCMT1, CYCS, MRPL1, BACC1, RP11-240B13.2,
LENG1, YAE1, COPS8, PAK1IP1, PET100, DUSP23, GTF3C6, PSMB2, ECE2, BABAM1, OTUB1, ICAM3, PSMG3, MMADHC, PSMA3, BNIP1, DBNDD2, MPHOSPH6, CDC26, MTHFS, TRPT1, UMAD1, TAF7, LAGE3, MAD2L2,
CCDC124, BAD, NHP2, C1GALT1C1, DPM2, SAP18, GGCT, MCTS1, LSM4, MCUB, TIMM10, DCAF13, CSNK2B, MKKS, MT-CYB, RP11-111K18.1, NDUFS8, H3-3B, AMZ2, MRPS12, TMEM205, PIGH, TMEM179B, ALKBH3, CH17-13I23.3
